Organism: Homo sapiens
Source: Harmonizome dataset Phosphosite Textmining Biological Term Annotations
Set type: biological term
Association: protein-biological term associations by occurrence of biological term in abstracts of publications describing phosphosite on protein
Measurement: association by text-mining

Genes (195):
NDEL1, GCM1, WASF2, HAS2, SLK, STAT5A, KRT18, JAK2, MAPRE3, ABI1, SATB1, SNX18, NPHS1, GSK3A, NPM1, NOS3, TSPY1, SSH2, MYL12B, PRKAA1, GAB2, RPA2, LRP6, H3-3A, FANCE,
SPTAN1, GJA1, LIMK2, LPIN1, BCAR1, CDCA2, PTK2, KIF2C, PRKAA2, LIMK1, CEP164, HABP4, MYL9, EFNB2, CHEK1, PTK2B, GPHN, HSPB6, PLCG1, EXOC7, GRIN2B, CACNA1C, SMARCD3, RYR1, EGFR,
AKT1, REM2, KDR, DMBT1, CREB1, MYH9, USF1, H2AX, GATA4, RELA, BAZ1B, RPS6KA1, ERBB2, PAK1, WAS, CDK2, WASF3, ITGB3, LPCAT2, GORASP1, MYOM2, PARL, HMGCS2, RIN1, PIN4,
ARPC5, MAPKAPK2, ANXA2, TACC3, CALD1, UPF1, OCLN, HNRNPD, SMAD3, PDGFRB, VASP, RTN4, EP300, ATP5PD, SLC9A1, MAPK1, NCF1, CRKL, TRIM28, NTRK2, TIAM1, RPS6, TP53, PLA2G6, PSTPIP1,
STAT1, CRK, RNF2, EIF4EBP1, WASF1, PRKCZ, MAPK8, KCND3, CLASP2, AQP2, RPS6KA3, MAPK14, BSN, DAPP1, PGR, TRPC6, IRS1, PXN, FOXC2, MAPK9, GJC1, MAPK3, GRIA1, CEBPB, PRC1,
SH3KBP1, SH2B1, CAMK2A, MSN, H2BC1, SP1, ADD1, H1-1, SRC, DLG4, RPS6KA5, SSH1, GSK3B, FLT4, ECT2, PECAM1, RRAD, TPM1, PLD2, VIL1, EZR, STAT4, TAGLN, CFL1, PLIN1,
SPTLC1, PPP1R12A, GMNN, RAD9A, HSPB1, HMGA1, DLGAP1, HDAC5, MAFA, MORC2, TAL1, PRKD1, MECP2, RBM8A, CORO1C, ENAH, CTTN, CEBPA, GIT1, ASAP3, MAP4, BRCA1, IKZF1, PRKCD, CSF1R,
FES, RUNX2, EVL, ITPKA, MAPT, SHC1, PSMC5, BAIAP2L1, GEM, WASL, H3-3B, POLR2A, FOXO1, JUN, H3C1, RYR2, REM1, AJUBA, STAT3, ZAP70

Gene set: remodeling
